ST18 (Homo sapiens): relations recorded in curated interaction databases

ST18 interacts with H2BC9 (IntAct/BioGRID) [PMID 30021884]; HSPA13 (IntAct) [PMID 35914814]; PCNT (IntAct) [PMID 35914814]; PRKN (BioGRID) [PMID 35256949]; PSMC5 (BIND) [PMID 15604093]; TRPV2 (IntAct) [PMID 29719613].